microRNA set: homologous recombination (GO:0035825)
Species: Homo sapiens
Database: miEAA, GO Annotations indirect mature

microRNAs (198):
hsa-miR-6874-5p, hsa-miR-6731-5p, hsa-miR-373-3p, hsa-miR-4496, hsa-miR-3925-5p, hsa-miR-6887-5p, hsa-miR-181c-5p, hsa-miR-6845-5p, hsa-miR-1227-3p, hsa-miR-6833-3p, hsa-miR-4478, hsa-miR-10b-5p, hsa-miR-130a-5p, hsa-miR-6747-3p, hsa-miR-6869-5p, hsa-miR-604, hsa-miR-491-5p, hsa-miR-6127, hsa-miR-544a, hsa-miR-6129, hsa-miR-21-5p, hsa-miR-23a-5p, hsa-miR-4760-3p, hsa-miR-132-3p, hsa-miR-5186,
hsa-miR-1297, hsa-miR-335-3p, hsa-miR-4481, hsa-miR-642a-5p, hsa-miR-647, hsa-miR-4755-5p, hsa-miR-181a-5p, hsa-miR-5698, hsa-miR-7160-5p, hsa-miR-4768-5p, hsa-miR-23c, hsa-miR-6501-3p, hsa-miR-6808-5p, hsa-miR-5006-3p, hsa-miR-24-3p, hsa-miR-3160-5p, hsa-miR-1296-3p, hsa-miR-4633-3p, hsa-miR-378a-5p, hsa-miR-8085, hsa-miR-6086, hsa-miR-122b-3p, hsa-miR-186-5p, hsa-miR-550b-2-5p, hsa-miR-7113-5p,
hsa-miR-506-5p, hsa-miR-26b-5p, hsa-miR-3155a, hsa-miR-5093, hsa-miR-212-3p, hsa-miR-1252-3p, hsa-miR-3124-3p, hsa-miR-16-5p, hsa-miR-3929, hsa-miR-30a-5p, hsa-miR-485-3p, hsa-miR-3155b, hsa-miR-4279, hsa-miR-6130, hsa-miR-4784, hsa-miR-1236-5p, hsa-miR-6873-5p, hsa-miR-210-3p, hsa-miR-511-5p, hsa-miR-510-5p, hsa-miR-215-5p, hsa-miR-455-3p, hsa-miR-3174, hsa-miR-4769-3p, hsa-miR-4640-5p,
hsa-miR-658, hsa-miR-940, hsa-miR-619-3p, hsa-miR-4726-3p, hsa-miR-7702, hsa-miR-4639-3p, hsa-miR-6842-3p, hsa-miR-539-3p, hsa-miR-25-5p, hsa-miR-544b, hsa-miR-6817-5p, hsa-miR-1292-5p, hsa-miR-3150b-3p, hsa-miR-6851-5p, hsa-miR-6077, hsa-miR-6796-3p, hsa-miR-23a-3p, hsa-miR-4768-3p, hsa-miR-6830-3p, hsa-miR-377-5p, hsa-miR-660-3p, hsa-miR-4727-5p, hsa-miR-7111-5p, hsa-miR-6500-3p, hsa-miR-4446-5p,
hsa-miR-6499-3p, hsa-miR-1976, hsa-miR-7854-3p, hsa-miR-4762-5p, hsa-miR-512-5p, hsa-miR-6802-3p, hsa-miR-27b-3p, hsa-miR-4649-3p, hsa-miR-484, hsa-miR-1200, hsa-miR-4753-3p, hsa-miR-493-3p, hsa-miR-4723-5p, hsa-miR-1827, hsa-miR-375-3p, hsa-miR-6516-5p, hsa-miR-4261, hsa-miR-498-5p, hsa-miR-17-5p, hsa-miR-1182, hsa-miR-6762-3p, hsa-miR-34a-5p, hsa-miR-3614-5p, hsa-miR-20b-5p, hsa-miR-3175,
hsa-miR-192-5p, hsa-miR-23b-3p, hsa-miR-4271, hsa-miR-5584-5p, hsa-miR-3942-3p, hsa-miR-6760-5p, hsa-miR-4722-3p, hsa-miR-6884-5p, hsa-miR-4306, hsa-miR-490-3p, hsa-miR-6791-3p, hsa-miR-500b-3p, hsa-miR-19b-3p, hsa-miR-6794-3p, hsa-miR-4725-3p, hsa-miR-6872-3p, hsa-miR-27a-3p, hsa-miR-4745-5p, hsa-miR-483-3p, hsa-miR-3689d, hsa-miR-26a-5p, hsa-miR-19a-3p, hsa-miR-485-5p, hsa-miR-23b-5p, hsa-miR-6780b-5p,
hsa-miR-335-5p, hsa-miR-6829-3p, hsa-miR-125a-3p, hsa-miR-128-3p, hsa-miR-1247-3p, hsa-miR-6870-5p, hsa-miR-610, hsa-miR-3681-3p, hsa-miR-6512-5p, hsa-miR-34b-3p, hsa-miR-6893-5p, hsa-miR-181d-5p, hsa-miR-130b-5p, hsa-miR-4510, hsa-miR-4465, hsa-miR-2110, hsa-miR-216a-3p, hsa-miR-6500-5p, hsa-miR-4704-3p, hsa-miR-1-3p, hsa-miR-1304-3p, hsa-miR-99b-3p, hsa-miR-21-3p, hsa-miR-4722-5p, hsa-miR-6809-3p,
hsa-miR-4254, hsa-miR-181b-5p, hsa-miR-6762-5p, hsa-miR-99a-3p, hsa-miR-4765, hsa-miR-182-5p, hsa-miR-766-5p, hsa-miR-6727-3p, hsa-miR-6858-5p, hsa-miR-146a-5p, hsa-miR-124-3p, hsa-miR-6133, hsa-miR-665, hsa-miR-15a-5p, hsa-miR-4644, hsa-miR-4524b-3p, hsa-miR-4324, hsa-miR-6795-5p, hsa-miR-4262, hsa-miR-185-5p, hsa-miR-4689, hsa-miR-4726-5p, hsa-miR-193b-3p
